Schistocerca gregaria: curated Gene Ontology annotations
Source: UniProt-GOA
Evidence codes: ISS sequence or structural similarity

extracellular region (cellular component, GO:0005576)
- P86445 (Short neuropeptide F): located in, ISS

mitochondrial inner membrane (cellular component, GO:0005743)
- COII (Cytochrome c oxidase subunit 2): located in, ISS

plasma membrane (cellular component, GO:0005886)
- Orco (Odorant receptor coreceptor): located in, ISS

cytochrome-c oxidase activity (molecular function, GO:0004129)
- COII: enables, ISS
